Organism: Caenorhabditis elegans
Source: WormEnrichr library Anatomic Associations WormBase 2018
Set type: genes associated with an anatomical structure

Genes (60):
ace-2 apl-1 arl-1 blmp-1 btbd-10 cdh-3 ceh-14 ceh-88 cki-1 cri-2 cut-6 daf-3 daf-4 dmd-3 dpy-7 elt-3 H10E21.1 hpl-1 inx-11 inx-12 inx-13 itr-1 lin-29 lin-44 lit-1
lon-3 mab-23 mfb-1 mir-57 mlt-10 mlt-8 mom-2 nas-33 nas-36 nas-37 nhr-206 nhr-208 nhr-25 nhr-41 nob-1 nud-2 peb-1 psa-3 qua-1 R09A8.5 rncs-1 sem-4 sma-3 smf-3 smp-1
sur-5 tmem-184 ubc-12 unc-73 vab-7 vav-1 vha-17 wrt-1 wrt-4 wrt-8

Set: hyp10(WBbt:0004378)
